Organism: Homo sapiens
Source: CellMarker 2.0
Tissue: Pancreas
Condition: Pancreatic Ductal Adenocarcinoma

Marker genes (7):
- AIF1 (allograft inflammatory factor 1): experiment (PMID 31273297, 35165277)
- CD14 (CD14 molecule): experiment (PMID 31273297)
- CD68 (CD68 molecule): experiment (PMID 31273297, 33986743, 35165277)
- CD86 (CD86 molecule): experiment (PMID 35165277)
- CSF1R (colony stimulating factor 1 receptor): experiment (PMID 35165277)
- FCGR1A (Fc gamma receptor Ia): reported as CD64; experiment (PMID 31273297)
- FCGR2A (Fc gamma receptor IIa): experiment (PMID 33986743)

Cell type: Macrophage, Pancreas, Pancreatic Ductal Adenocarcinoma
Cell Ontology: CL:0000235
Papers: Single-cell RNA-seq highlights intra-tumoral heterogeneity and malignant progression in pancreatic ductal adenocarcinoma. Cell research 2019 (PMID 31273297) | Identification, Validation, and Utilization of Immune Cells in Pancreatic Ductal Adenocarcinoma Based on Marker Genes. Frontiers in immunology 2021 (PMID 33986743) | Integrated single-cell multiomics analysis reveals novel candidate markers for prognosis in human pancreatic ductal adenocarcinoma. Cell discovery 2022 (PMID 35165277)
